determination of liver left/right asymmetry
Danio rerio, Gene Ontology annotations

Determination of the asymmetric location of the liver with respect to the left and right halves of the organism.

Identifier: GO:0071910
Parent terms: is a determination of left/right symmetry; part of liver development
Aspect: biological process
Evidence codes: IEA electronic annotation; IGI genetic interaction; IMP mutant phenotype

Genes annotated directly (18):
- apela (apelin receptor early endogenous ligand): acts upstream of or within positive effect, IMP PMID:31223282
- apln (apelin): acts upstream of or within positive effect, IMP PMID:31223282
- aplnra (apelin receptor a): acts upstream of or within positive effect, IMP PMID:31223282 | involved in, IEA
- aplnrb (apelin receptor b): acts upstream of or within positive effect, IMP PMID:31223282 | involved in, IEA
- dld (deltaD): acts upstream of or within, IMP PMID:24930722
- dnah7 (dynein, axonemal, heavy chain 7): acts upstream of or within, IMP PMID:24930722
- fgfr2 (fibroblast growth factor receptor 2): acts upstream of or within, IMP PMID:21747958
- foxc1a (forkhead box C1a): acts upstream of or within, IGI with ZFIN:ZDB-GENO-220516-2 PMID:33530637
- foxc1b (forkhead box C1b): acts upstream of or within, IGI with ZFIN:ZDB-GENO-220516-2 PMID:33530637
- gon4lb (gon-4 like b): acts upstream of or within, IMP PMID:39500882
- gpr22a (G protein-coupled receptor 22a): acts upstream of or within, IMP PMID:25335082
- man1a2 (mannosidase, alpha, class 1A, member 2): acts upstream of or within, IMP PMID:33192543
- myo1d (myosin 1D): involved in, IMP PMID:29769531
- nphp4 (nephronophthisis 4): acts upstream of or within, IMP PMID:22550138
- odad3 (outer dynein arm docking complex subunit 3): acts upstream of or within, IMP PMID:25192045
- rargb (retinoic acid receptor, gamma b): acts upstream of or within, IMP PMID:22982668
- septin6 (septin 6): acts upstream of or within, IMP PMID:24469395
- spaw (southpaw): acts upstream of or within, IMP PMID:24212328
